GO term: G-protein alpha-subunit binding
Species: Aspergillus nidulans FGSC A4
Database: Gene Ontology annotations
Description: Binding to a G-protein alpha subunit. The alpha subunit binds a guanine nucleotide.
Identifier: GO:0001965
Synonyms: G-alpha protein subunit binding
Parent terms: is a protein binding
Aspect: molecular function
Evidence codes: IBA biological aspect of ancestor; IEA electronic annotation

Genes annotated directly (2):
- cpcB (guanine nucleotide-binding protein subunit beta): enables, IEA
- ANIA_01661 (protein ricA): enables, IBA
